Organism: Homo sapiens
Source: Enrichr library HuBMAP ASCTplusB augmented 2022
Set type: marker genes of a cell type
Resource: https://hubmapconsortium.github.io/ccf-asct-reporter/

Genes (102):
ACOXL, ACTR3C, ADGRF5, ARHGEF38, ARL11, AZGP1, BCL2L14, BICDL2, BMP3, BNIPL, BSPRY, C11orf52, C1orf210, CAPN13, CDC50B, CFAP221, CLEC7A, CPAMD8, CTB-50L17.14, CYP2B7P, DUOX2, ELF5, ENTPD3, ESRP1, ESRP2,
ESYT3, EXPH5, FAM20A, FAM221A, FAM3B, FHDC1, FREM2, FUT3, GGT6, GNA14, GRAMD2A, GRHL2, ILDR1, IYD, KCNJ5, KCNN3, KDF1, KLF8, KLK11, L3MBTL4, LMO3, LRP2BP, LYPD5, MAB21L4, MACC1,
MACROD2, MARVELD3, MPZL2, MS4A2, NCMAP, NWD1, PDZD2, PGCKA1, PIGR, PIP5K1B, PLA2G4F, PLIN5, POU2F3, PPP1R1B, PROM2, PRRG4, PRSS8, RAB17, RAB25, RAPGEF5, RGMA, RGS13, SACK1F, SCIN, SCNN1G,
SEC14L6, SHE, SLC15A2, SLC5A1, SLC60A1, SLC6A14, SLC6A20, SMIM22, SRL, STAP2, STEAP4, STX19, TMC4, TMEM125, TMEM45B, TMPRSS13, TMPRSS2, TMPRSS3, TMT1A, TNNI1, TNNT2, TRPM5, TSPOAP1, TTC22, VWA2,
ZNF662, ZNF750

Set: Brush Cell Of trachea - Respiratory System
